regulation of actin filament-based movement
Homo sapiens, Harmonizome dataset GO Biological Process Annotations 2023

Any process that modulates the frequency, rate or extent of actin filament-based movement. (Gene Ontology, GO_1903115)

Link: http://amigo.geneontology.org/amigo/term/GO_1903115
Set type: biological process
Association: gene-biological process associations from curated gene annotations
Measurement: association by literature curation

Genes (10):
- PDE4D (phosphodiesterase 4D)
- MYLK2 (myosin light chain kinase 2)
- PLN (phospholamban)
- STC1 (stanniocalcin 1)
- SRI (sorcin)
- ANK2 (ankyrin 2)
- MYBPC3 (myosin binding protein C3)
- PDE4B (phosphodiesterase 4B)
- SCN5A (sodium voltage-gated channel alpha subunit 5)
- PDPN (podoplanin)
